# type 2 diabetes mellitus (part 2 of 2)

Organism: Homo sapiens
Source: Alliance of Genome Resources disease annotations
Evidence codes: IAGP association of genotype and phenotype; IDA direct assay; IEA electronic annotation; IEP expression pattern; IMP mutant phenotype

A diabetes mellitus that is characterized by high blood sugar, insulin resistance, and relative lack of insulin.

Associated genes, continued:
- KCNMB1: marker via orthology, IEA based on Kcnmb1 (Rno)
- KCNN4: marker via orthology, IEA based on Kcnn4 (Rno)
- KCNQ1: implicated, IAGP PMID:27281273
- KDR: marker, IEP PMID:17898089
- KIF6: implicated, IAGP PMID:25629058
- KL: marker via orthology, IEA based on Kl (Rno)
- KLF11: implicated, IAGP PMID:15774581
- LCN2: marker, IEP PMID:19949414
- LEP: implicated via orthology, IEA based on Lep (Mmu), Lep (Rno), lepb (Dre) | implicated, IAGP PMID:18564365
- LEPR: implicated, IAGP PMID:17065694; IAGP PMID:18439701; IAGP PMID:22215535 | implicated via orthology, IEA based on Lepr (Mmu), Lepr (Rno)
- LINC02210-CRHR1: marker via orthology, IEA based on Crhr1 (Rno)
- LIPC: implicated, IAGP PMID:15656877; IDA PMID:16429317; IAGP
- LIPE: marker, IEP PMID:15609025
- LMNA: implicated, IAGP PMID:17327437
- LNPEP: implicated via orthology, IEA based on Lnpep (Rno) | marker, IEP PMID:11701721
- LPL: marker, IEP PMID:18321693 | marker via orthology, IEA based on Lpl (Rno) | implicated, IAGP PMID:18985010; IAGP PMID:8641022
- LTA: implicated, IAGP PMID:15729581
- MADD: implicated via orthology, IEA based on Madd (Mmu)
- MAFA: marker via orthology, IEA based on Mafa (Rno) | implicated via orthology, IEA based on Mafa (Mmu) | marker, IEP PMID:24013263
- MAP1LC3A: marker via orthology, IEA based on Map1lc3a (Rno)
- MAPK1: implicated via orthology, IEA based on Mapk1 (Rno)
- MAPK3: implicated via orthology, IEA based on Mapk3 (Rno)
- MAPK8: implicated, IDA PMID:21911753 | implicated via orthology, IEA based on Mapk8 (Rno)
- MAPK9: implicated, IDA PMID:21911753 | implicated via orthology, IEA based on Mapk9 (Rno)
- MFN2: marker, IEP PMID:16123358
- MIF: marker via orthology, IEA based on Mif (Rno)
- MIR122: marker, IEP PMID:27899485
- MIR146B: marker, IEP PMID:29374012
- MIR155: marker, IEP PMID:27711113; IEP PMID:30852102
- MIR222: marker via orthology, IEA based on Mir222 (Rno)
- MIR223: marker, IEP PMID:31118273
- MIR29A: marker, IEP PMID:29374012; IEP PMID:33116722
- MIR29B1: marker, IEP PMID:29374012; IEP PMID:33116722
- MKI67: marker via orthology, IEA based on Mki67 (Rno)
- MLXIPL: marker via orthology, IEA based on Mlxipl (Rno)
- MMP1 (matrix metallopeptidase 1): marker, IEP PMID:19506087 | marker via orthology, IEA based on Mmp1 (Rno)
- MMP2: marker, IEP PMID:17320450
- MMP3: marker via orthology, IEA based on Mmp3 (Rno)
- MMP9: marker, IEP PMID:18552985; IEP PMID:17320450 | marker via orthology, IEA based on Mmp9 (Rno)
- MPST (mercaptopyruvate sulfurtransferase): marker via orthology, IEA based on Mpst (Rno)
- MT-CO2: marker via orthology, IEA based on Mt-co2 (Rno)
- MT-CYB: marker via orthology, IEA based on Mt-cyb (Rno)
- MT-ND1: marker via orthology, IEA based on Mt-nd1 (Rno) | implicated, IAGP PMID:15265369; IAGP PMID:18679013
- MT2A: implicated, IAGP PMID:16518702; IAGP PMID:18349110
- MTHFR: implicated, IAGP PMID:21186995; IAGP PMID:16828193
- MTNR1A: marker via orthology, IEA based on Mtnr1a (Rno)
- MTNR1B: implicated, IAGP | marker, IEP PMID:19060908
- MTOR: marker via orthology, IEA based on Mtor (Rno) | implicated, IAGP PMID:28536139
- MTR: marker via orthology, IEA based on Mtr (Rno) | implicated via orthology, IEA based on metr-1 (Cel)
- NAMPT: marker, IEP PMID:16234302; IEP PMID:18410550
- NCOA6: marker via orthology, IEA based on Ncoa6 (Rno)
- NEUROD1: implicated, IAGP; IAGP PMID:17440689; IAGP PMID:18331410; 3 more
- NEUROG3: implicated, IAGP PMID:17146417
- NFE2L1: implicated via orthology, IEA based on Nfe2l1 (Mmu)
- NFE2L2: marker via orthology, IEA based on Nfe2l2 (Rno)
- NOG: marker via orthology, IEA based on Nog (Rno)
- NOS1: marker via orthology, IEA based on Nos1 (Rno)
- NOS2: implicated, IAGP PMID:19395279 | marker via orthology, IEA based on Nos2 (Rno)
- NOS3: marker via orthology, IEA based on Nos3 (Rno)
- NPPB: marker, IEP PMID:22037102 | marker via orthology, IEA based on Nppb (Rno)
- NPY: implicated, IAGP PMID:15926114
- NR0B2: implicated, IAGP PMID:18781616
- NR1D1: marker via orthology, IEA based on Nr1d1 (Rno)
- NR1H2: implicated, IAGP PMID:20939869
- NR1H3: marker, IEP PMID:28871240
- NR2F1: implicated via orthology, IEA based on svp (Dme)
- NR2F2: implicated via orthology, IEA based on svp (Dme)
- NR2F6: implicated via orthology, IEA based on svp (Dme)
- NR3C1: implicated via orthology, IEA based on Nr3c1 (Rno)
- NUCB2: marker, IEP PMID:22108805 | marker via orthology, IEA based on Nucb2 (Rno)
- OGA: implicated via orthology, IEA based on oga-1 (Cel)
- OGG1: marker, IEP PMID:12003641
- OGT: implicated via orthology, IEA based on ogt-1 (Cel)
- OXCT1: marker via orthology, IEA based on Oxct1 (Rno)
- P2RY12: implicated, IMP PMID:15483100
- PAPPA: marker, IEP PMID:17728480
- PARL: implicated, IAGP PMID:19185381 | marker, IEP PMID:20444421
- PARP1: marker, IEP PMID:15895395 | implicated via orthology, IEA based on parp-1 (Cel)
- PAX4 (paired box 4): implicated, IAGP; IAGP PMID:12604352; IAGP PMID:17426099 | implicated via orthology, IEA based on Pax4 (Rno)
- PAX6: marker via orthology, IEA based on Pax6 (Rno)
- PCK1 (phosphoenolpyruvate carboxykinase 1): implicated via orthology, IEA based on Pck1 (Rno) | implicated, IAGP PMID:19070910
- PCSK1: marker via orthology, IEA based on Pcsk1 (Rno)
- PCSK2 (proprotein convertase subtilisin/kexin type 2): implicated, IAGP PMID:7698505
- PDX1: marker via orthology, IEA based on Pdx1 (Rno) | implicated, IAGP PMID:10545531; IAGP | marker, IEP PMID:15734849
- PHOX2A: implicated via orthology, IEA based on Phox2a (Mmu)
- PIK3C2A (phosphatidylinositol-4-phosphate 3-kinase catalytic subunit type 2 alpha): marker, IEP PMID:21127054
- PIK3C2G: implicated, IAGP PMID:17991425
- PIK3CB: implicated via orthology, IEA based on Pi3K92E (Dme) | marker, IEP PMID:11812753
- PIK3CD: implicated via orthology, IEA based on Pi3K92E (Dme)
- PIK3R1: implicated, IAGP PMID:14551916 | marker via orthology, IEA based on Pik3r1 (Rno)
- PKLR: implicated, IAGP PMID:12196482
- PLA2G7: implicated, IDA PMID:22399516
- PLAT: marker, IEP PMID:18235054 | marker via orthology, IEA based on Plat (Rno) | implicated, IDA PMID:16724515; IDA PMID:15901895
- PLAUR: marker, IEP PMID:22050462
- PLN: marker via orthology, IEA based on Pln (Rno)
- PNPLA3: implicated, IAGP PMID:31377187
- POMC: marker via orthology, IEA based on Pomc (Rno)
- PON1: marker, IEP PMID:19328014; IEP PMID:17949258 | implicated, IAGP PMID:18290860; IAGP PMID:10677395
- PON2: implicated, IAGP PMID:10677395; IAGP PMID:18776646
- PPARD: implicated via orthology, IEA based on Ppard (Mmu) | implicated, IAGP PMID:16804087
- PPARG: implicated, IAGP PMID:18598350; IMP PMID:18394743; IAGP
- PPARGC1A: implicated, IAGP PMID:18270681; IAGP PMID:23251491; IAGP PMID:18162502 | marker via orthology, IEA based on Ppargc1a (Rno) | marker, IEP PMID:23210442
- PPP1CA: implicated via orthology, IEA based on Pp1-87B (Dme)
- PPP1CC: implicated via orthology, IEA based on Pp1-87B (Dme)
- PPP1R3A: implicated via orthology, IEA based on Ppp1r3a (Mmu) | implicated, IAGP PMID:9726244; IMP PMID:11793847; IAGP PMID:10389856; 3 more
- PPP1R3C: implicated via orthology, IEA based on Ppp1r3c (Mmu)
- PPP2CA: marker via orthology, IEA based on Ppp2ca (Rno)
- PRKAA1: implicated via orthology, IEA based on Prkaa1 (Rno)
- PRKAA2: implicated, IAGP PMID:16567511
- PRKCE: marker via orthology, IEA based on Prkce (Rno)
- PRKCI: implicated via orthology, IEA based on Prkci (Mmu)
- PRKCZ: marker via orthology, IEA based on Prkcz (Rno)
- PRKN: marker via orthology, IEA based on Prkn (Rno)
- PTGDS: marker via orthology, IEA based on Ptgds (Rno)
- PTGIS: marker, IEP PMID:24225501
- PTGS2: marker via orthology, IEA based on Ptgs2 (Rno)
- PTH: implicated, IAGP PMID:22777106
- PTPN1: implicated, IAGP PMID:11756316; IAGP
- PTPRD (protein tyrosine phosphatase receptor type D): implicated, IAGP PMID:27281273
- RARRES2 (retinoic acid receptor responder 2): marker via orthology, IEA based on Rarres2 (Rno)
- RBFOX2: marker, IEP PMID:27239029
- RBP4 (retinol binding protein 4): implicated, IAGP PMID:17174134; IAGP PMID:18496666 | marker, IEP PMID:20058618; IEP PMID:19506831; IEP PMID:20436266; 4 more | marker via orthology, IEA based on Rbp4 (Rno)
- REG3A: marker via orthology, IEA based on Reg3b (Rno)
- REG3G: marker via orthology, IEA based on Reg3b (Rno)
- RETN: marker, IEP PMID:19269054; IEP PMID:15523596 | implicated, IAGP PMID:19738363; IAGP PMID:19177195; IAGP PMID:12629116; 1 more
- RHEB: implicated via orthology, IEA based on Rheb (Dme)
- RHEBL1: implicated via orthology, IEA based on Rheb (Dme)
- RPS6KB1: implicated via orthology, IEA based on S6k (Dme)
- RPS6KB2: implicated via orthology, IEA based on S6k (Dme)
- RRAD: implicated, IAGP PMID:10024077; IAGP PMID:15161552
- SCN1B: marker via orthology, IEA based on Scn1b (Rno)
- SDC2: marker, IEP PMID:14976204
- SDF2L1: implicated via orthology, IEA based on Sdf2l1 (Rno)
- SDHB: implicated via orthology, IEA based on Sdhb (Mmu)
- SELP: marker, IEP PMID:17598012
- SERPINA12: implicated via orthology, IEA based on Serpina12 (Rno)
- SERPINC1: marker, IEP PMID:7974333
- SERPINE1: implicated via orthology, IEA based on Serpine1 (Rno) | marker, IEP PMID:8236167
- SERPINF1: marker via orthology, IEA based on Serpinf1 (Rno) | implicated via orthology, IEA based on Serpinf1 (Rno) | marker, IEP PMID:18715664 | implicated, IDA PMID:24530621
- SGCG: implicated, IAGP PMID:28123479
- SHBG: implicated, IAGP PMID:19657112
- SIRT1: implicated via orthology, IEA based on Sirt1 (Dme), Sirt1 (Rno)
- SIRT3: marker, IEP PMID:23397292
- SLC2A1: implicated, IAGP PMID:18613291
- SLC2A2: implicated, IAGP PMID:17636114; IAGP PMID:8027028; IAGP | implicated via orthology, IEA based on Slc2a2 (Mmu)
- SLC2A3: marker, IEP PMID:19110659
- SLC2A4: implicated, IAGP PMID:1918382 | implicated via orthology, IEA based on Slc2a4 (Mmu)
- SLC9A1 (solute carrier family 9 member A1): marker via orthology, IEA based on Slc9a1 (Rno)
- SMAD4: marker via orthology, IEA based on Smad4 (Rno)
- SMC1A: marker via orthology, IEA based on Smc1a (Rno)
- SNAP25: implicated via orthology, IEA based on Snap25 (Mmu)
- SOCS3: marker via orthology, IEA based on Socs3 (Rno) | marker, IEP PMID:15331532
- SOD1: marker, IEP PMID:19317795 | implicated, IAGP PMID:18423055
- SOD2: implicated, IAGP PMID:18423055
- SOD3: implicated, IDA PMID:15990193
- SORBS1: implicated, IAGP PMID:11532984
- SPHK1: implicated, IMP PMID:17265031
- SRC: implicated, IDA PMID:15542065 | implicated via orthology, IEA based on Src (Rno)
- SRD5A1: marker via orthology, IEA based on Srd5a1 (Rno)
- SREBF1: implicated, IAGP PMID:18692268 | marker via orthology, IEA based on Srebf1 (Rno)
- SREBF2: implicated, IDA PMID:15644403
- STAR: marker via orthology, IEA based on Star (Rno)
- STAT3: implicated, IDA PMID:23043161
- STX1A: marker, IEP PMID:22939844
- SYT11: marker, IEP PMID:22939844
- SYT13: marker, IEP PMID:22939844
- SYT4: marker, IEP PMID:22939844
- SYT7: marker, IEP PMID:22939844
- TCF7L2: implicated via orthology, IEA based on tcf7l2 (Dre) | implicated, IAGP PMID:19509102; IAGP PMID:19482368; IAGP | marker via orthology, IEA based on Tcf7l2 (Rno) | marker, IEP PMID:19386626
- TGFB1: marker, IEP PMID:18646321 | marker via orthology, IEA based on Tgfb1 (Rno)
- TGFBR2 (transforming growth factor beta receptor 2): marker via orthology, IEA based on Tgfbr2 (Rno)
- THBD: marker, IEP PMID:11738074; IEP PMID:17195062 | marker via orthology, IEA based on Thbd (Rno)
- TIMP1: marker, IEP PMID:16005367
- TIMP3: marker, IEP PMID:19633828 | marker via orthology, IEA based on Timp3 (Rno)
- TLR2: marker via orthology, IEA based on Tlr2 (Rno)
- TLR4: marker via orthology, IEA based on Tlr4 (Rno) | implicated, IAGP PMID:19395279 | marker, IEP PMID:19010563
- TMEM18: implicated via orthology, IEA based on Tmem18 (Dme)
- TNF (tumor necrosis factor): implicated via orthology, IEA based on Tnf (Rno) | marker, IEP PMID:28843383
- TNFRSF11B (TNF receptor superfamily member 11b): marker, IEP PMID:22050177
- TNFRSF1A: marker via orthology, IEA based on Tnfrsf1a (Rno)
- TRPA1: implicated via orthology, IEA based on Trpa1 (Rno)
- TRPC1: marker via orthology, IEA based on Trpc1 (Rno)
- TRPC6: marker via orthology, IEA based on Trpc6 (Rno)
- UBE2E2: implicated, IAGP PMID:27281273
- UCHL1: implicated via orthology, IEA based on Uch (Dme)
- UCHL3 (ubiquitin C-terminal hydrolase L3): implicated via orthology, IEA based on Uch (Dme)
- UCP1: implicated, IAGP PMID:11317671
- UCP2: marker via orthology, IEA based on Ucp2 (Rno)
- UCP3: implicated, IAGP PMID:11126413; IAGP PMID:18223008; IAGP PMID:9769326 | marker, IEP PMID:11723073 | implicated via orthology, IEA based on Ucp3 (Rno)
- UGT1A1: marker via orthology, IEA based on Ugt1a1 (Rno)
- UGT1A10: marker via orthology, IEA based on Ugt1a7c (Rno)
- UGT1A6: marker via orthology, IEA based on Ugt1a6a (Rno)
- UGT1A7: marker via orthology, IEA based on Ugt1a7c (Rno)
- UGT1A8: marker via orthology, IEA based on Ugt1a7c (Rno)
- UGT1A9 (UDP glucuronosyltransferase family 1 member A9): marker via orthology, IEA based on Ugt1a7c (Rno)
- USF1: implicated, IAGP PMID:18593823; IAGP PMID:18445538
- UTS2: implicated, IAGP PMID:15476949; IAGP PMID:18067077 | marker, IEP PMID:15476950
- VCAM1: marker, IEP PMID:18619052
- VEGFA: marker, IEP PMID:16139132
- VPS26A: implicated, IAGP PMID:27281273
- VWF: marker, IEP PMID:16443791
- WFS1: implicated, IAGP PMID:21713316; IAGP PMID:18040659; IAGP PMID:12107816; 1 more
- XRCC1 (X-ray repair cross complementing 1): implicated, IAGP PMID:30472145
- ZMPSTE24: implicated via orthology, IEA based on STE24 (Sce)

Associated genes: implicated, IAGP (5):
GPD2, IGF2BP2, MAPK8IP1, SLC30A8, TBC1D4

Shown not to apply (47):
- ADIPOR2 : not implicated, IAGP PMID:19631916
- ADRB2 (adrenoceptor beta 2): not implicated, IAGP PMID:17221209
- ADRB3 : not implicated, IAGP PMID:19659999
- AGER : not implicated, IAGP PMID:15896660; IAGP PMID:22154374; IAGP PMID:11884895
- AGT : not implicated, IAGP PMID:9258285
- ALMS1 : not implicated, IAGP PMID:16601972
- APOA5 : not implicated, IAGP PMID:17087641
- CASQ1 : not implicated, IAGP PMID:17681849
- CDK4 : not implicated, IAGP PMID:19695727
- CPE : not implicated, IAGP PMID:9662053
- DIO2 (iodothyronine deiodinase 2): not implicated, IAGP PMID:17077128
- ESRRA (estrogen related receptor alpha): not implicated, IAGP PMID:16755280
- F7 : not implicated, IDA PMID:11137328
- FABP2 (fatty acid binding protein 2): not implicated, IAGP PMID:16919542
- FOXA2 : not implicated, IAGP PMID:10868949
- FOXC2 : not implicated, IAGP PMID:12540636
- FTO : not implicated, IAGP PMID:29410390
- FXN : not implicated, IAGP PMID:10102715
- GCK : not implicated, IAGP PMID:8200206; IAGP PMID:8314445
- GSTM1 : not implicated, IAGP PMID:16413497
- HNF1B : not implicated, IAGP PMID:15883474
- IDE : not implicated, IAGP PMID:16380485
- IL1RN : not implicated, IAGP PMID:8786086
- IRS1 : not implicated, IAGP PMID:15561966
- LMNA : not implicated, IAGP PMID:17327461
- LTA : not implicated, IAGP PMID:16132956
- MTHFR : not implicated, IAGP PMID:19996639
- NEUROD1 : not implicated, IAGP PMID:15592940
- PCK1 : not implicated, IAGP PMID:16978381; IAGP PMID:16620271
- PCSK1 : not implicated, IAGP PMID:8666140
- PDX1 : not implicated, IAGP PMID:15170499
- PKLR : not implicated, IAGP PMID:19111066
- PON1 : not implicated, IAGP PMID:9591753
- PPARG : not implicated, IAGP PMID:9918859
- PPARGC1A : not implicated, IAGP PMID:12606537
- PPARGC1B (PPARG coactivator 1 beta): not implicated, IAGP PMID:16759305
- PPP1R3A : not implicated, IAGP PMID:10868947; IAGP PMID:9653600
- PTPN1 : not implicated, IAGP PMID:15715684
- RETN : not implicated, IAGP PMID:19381781
- SELL (selectin L): not implicated, IAGP PMID:22119815
- SERPINE1 : not implicated, IAGP PMID:16855181
- SLC2A1 : not implicated, IAGP PMID:9789717; IAGP PMID:7516306
- TLR4 : not implicated, IAGP PMID:14578307
- UCP2 : not implicated, IAGP PMID:10382588
- UCP3 : not implicated, IAGP PMID:11484089
- USF1 : not implicated, IAGP PMID:16186412
- WFS1 : not implicated, IAGP PMID:18060660

Further genes annotated to more specific terms (91):
A2M, ACE2, ADAMTS9-AS2, ALDH3B1, ALDH3B2, ANG, ANGPT1, APOA4, APOC3, AQP4, ATG7, BCOR, BDKRB1, CALD1, CALU, CCN1, CD28, CD34, CD59, CFB, CFH, CLDN1, CLU, COL5A2, COL6A3,
CORO1C, CYBA, DLL4, EGFR, ELN, ELOVL4, ENG, ENPP2, EP300, F13A1, FAS, FLT1, FN1, GAPDH, GC, GLUL, GP1BA, GPX1, GSR, HGF, HLA-B, HLA-DQB1, HLA-DRB1, HRAS, IGFBP1,
IL18, IL1A, IL6R, IREB2, ITGA4, ITGB3, KCNJ10, KDM1A, KEAP1, MAP3K8, MESP1, MIR21, MIR320A, MIR423, MIR499A, MMP14, MYSM1, NGF, NPPA, NPR3, NUTF2, OCLN, PDGFB, PDGFRB, PF4,
PF4V1, PGF, PIK3CG, PLK4, PTEN, PTK2B, ROBO1, SERPINA4, SGF29, SLIT2, SPARC, SRSF6, THBS1, TIMM44, VDR, VTN

Identifier: DOID:9352
Synonyms: adult-onset diabetes mellitus; diabetes mellitus, noninsulin-dependent, late-onset; Diabetes Mellitus, Type II; Diabetes mellitus with hyperinsulinemia; insulin-resistant diabetes mellitus; Ketosis-Resistant Diabetes Mellitus
Parent terms: is a diabetes mellitus
Child terms with annotated genes: lipoatrophic diabetes mellitus (1); diabetic angiopathy (176)
